Organism: Homo sapiens
Source: ChEA3 tissue library, hematopoietic
Content: genes co-expressed with the factor in samples of this tissue

Co-expressed genes (300):
RP5-905H7.4, AC037482.2, OR10B1P, NATP, RP4-810F7.1, RP11-361A23.1, KRT19P6, OR4F6, RP11-565H13.3, OR51C4P, HPRT1P1, FTMT, AC004022.8, CICP19, RP11-633G11.1, CTD-2651C21.3, DYNLRB2, SPATA31D3, RP1-272E8.2, GMCL2, TRPM1, MYL12BP3, OR7E110P, NBPF21P, RPS12P26,
RPL37P3, YBX1P9, RP11-347C12.12, MINAR2, RP11-403I13.4, STK24, RP11-292B8.2, CCL16, RP11-10A14.8, PGAM5P1, SHF, AIMP1P2, RP11-215H18.5, ZNF774, MEP1A, PSPN, GVQW1, DAPK1, DIO1, RP11-61D1.3, MTND4P3, TGIF2P1, MTNR1B, ZFR2, CTD-2160D9.1,
PRSS58, COX14, ZNG1A, DISP2, IZUMO2, PRYP1, AC114755.5, BMPR1A, TLCD2, MANSC1, COX6B2, CYP3A5, SSTR2, GEMIN6, ADIPOQ, PRR15L, OR4F28P, AK3P2, HYAL4, TTC34, TMEM45B, CTB-159G17.3, VDAC2P4, RP11-255H23.2, HAMP,
CATSPERG, RP11-38O23.3, RP11-787D11.1, EIF5AP3, PLPP2, ZNF382, IGHVII-28-2, SPATA31D4, RP11-85D18.1, RP11-586D19.1, CA5A, HUNK, MOBP, CTRC, ILF2P1, POGLUT1, ZBTB8B, FGFR2, SLC15A1, SLC24A2, PTGR2, POPDC1, LONRF2, ZNF843, PLA2G4C,
SMAGP, EFCAB5, RP11-58E21.1, PTK6, SLC22A25, MOGAT3, RPL23P4, FAM169BP, C1QTNF6, TEX9, KLB, PGBD5, SCRG1, HINFP, KRT15, HSD17B2, ERBB2, MAS1, RPL37P21, CTD-2547L16.3, ABHD17AP3, GTF2IRD1, GARIN3P1, ETFBKMT, ZNF554,
RP11-762H8.2, NMNAT1P2, TNFRSF9, DEFB136, SAMD5, DACT3, SPATA21, DAW1, SLC1A2, P2RX5-TAX1BP3, RP11-267J23.4, LCTL, LGALS4, ZSWIM1, RP11-265D19.7, CYP4F8, GTF2IRD2B, TMPRSS11E, FBXW10, DENND2A, ABCB10P1, SCN3B, SRD5A1P1, DRAXIN, DNAJC19P4,
CDKL5, EFCAB12, RP11-483E23.5, AP000445.2, TCTN1, USHBP1, PLXDC1, TCF23, RP3-417G15.1, SLC28A2, PRAMEF20, PDE4C, C2orf69P2, AL354828.1, SNTG1, OR7E111P, TMEM130, IYD, OGG1, CTC-394G3.1, RP5-961K14.2, NKPD1, LCN12, TOMM20P3, XDH,
SYNPO2L, MYO15A, AC073065.3, FLYWCH1P1, SLC7A14, PGA3, AC110926.4, DIPK2B, WFDC6, RP11-24B13.2, GLB1L3, GFOD2, KRTAP4-9, RP11-647P12.2, MREGP1, TRAV7, OR1AA1P, SULT2A1, INKA2, SLC16A10, RP11-313I2.10, CCR4, GGT6, GHR, NPFFR1,
RIMS2, TRPV3, CCDC60, METTL2B, TSPAN10, RP11-214J9.1, SOX13, RP5-859M6.1, C3orf70, MAGI2, WTIP, C6orf132, NPHP1, CCDC27, ASPA, ANO3, KCNH6, COLEC12, FAM221A, PCDHB1, OR6C2, FER1L4, TIPE1, PIGR, OR7E102P,
A1BG, ERBB4, DOCK8-AS1, SERTAD4BP, ABCB5, RNF2P1, RPL12P41, GREB1, ARHGEF4, TMEM150B, TTYH1, MRPS17P1, TCERG1L, RP11-369K17.2, PTH, PRAMEF35P, SHISAL2A, SH2D3A, PRSS27, CYB5A, AMTN, FLJ42102, ABCC6, KB-1980E6.2, YWHAQP5,
SLC1A6, ARPIN, TACC2, RP11-484L7.2, ADAM29, RNF207, RPLP0P2, CHST6, GRHL1, MAT2B, ZNF793, ZNF383, ZNF736P4Y, RBFOX3, RP11-124D2.7, WNT9B, OR1E1, RPS26P49, SEPTIN14, CCDC198, RDH16, SLC14A2, SKP1P3, SWSAP1, RPS6P20,
USP26, OFD1P15Y, CHST5, ESYT3, SLC29A4, HMGB1P39, ST8SIA1, PIGP, RAPGEF4, CAMK2B, RPL21P135, CHRNB4, DDX25, CNDP1, PRKN, ARHGAP8, RFTN2, H1-8, MYH7B, TFAP4, PIPOX, RAB6D, MDS2, SEC14L6, CCBE1

Transcription factor: ZNF566 (zinc finger protein 566)
